Xenobiotics R-HSA-211981
Homo sapiens, Enrichr library Reactome 2022

Set type: genes taking part in a curated pathway
Resource: https://reactome.org/download-data

Genes (24):
AHR, AHRR, ARNT2, CYP1A1, CYP1A2, CYP2A13, CYP2A6, CYP2A7, CYP2B6, CYP2C18, CYP2C19, CYP2C8, CYP2C9, CYP2E1, CYP2F1, CYP2J2, CYP2S1, CYP2W1, CYP3A4, CYP3A43, CYP3A5, CYP3A7-CYP3A51P, LOC107987479, MIA3
